GO term: negative regulation of gene expression via chromosomal CpG island methylation
Species: Macaca mulatta
Database: Gene Ontology annotations
Description: An epigenetic gene regulation mechanism that negatively regulates gene expression by methylation of cytosine residues in chromosomal CpG islands. CpG islands are genomic regions that contain a high frequency of the CG dinucleotide associated with the transcription start site of genes.
Identifier: GO:0044027
Synonyms: DNA hypermethylation of CpG island; epigenetic regulation of gene expression via CpG island hypermethylation; hypermethylation of CpG island; negative regulation of gene expression via chromosomal CpG dinucleotide methylation; negative regulation of gene expression via chromosomal DNA cytosine methylation; negative regulation of gene expression via CpG island hypermethylation
Parent terms: is a negative regulation of gene expression, epigenetic
Aspect: biological process
Evidence codes: IBA biological aspect of ancestor; IEA electronic annotation

Genes annotated directly (5):
- DNMT1 (DNA methyltransferase 1): involved in, IEA; IBA
- HELLS (helicase, lymphoid specific): involved in, IEA; IBA
- UHRF1 (ubiquitin like with PHD and ring finger domains 1): involved in, IBA; IEA
- UHRF2 (ubiquitin like with PHD and ring finger domains 2): involved in, IBA
- ZNF445 (zinc finger protein 445): involved in, IBA; IEA

Genes annotated directly: involved in, IEA (4):
- DNMT3A (DNA methyltransferase 3 alpha)
- MECP2 (methyl-CpG binding protein 2)
- MPHOSPH8 (M-phase phosphoprotein 8)
- USP7 (ubiquitin specific peptidase 7)
